Gray Platelet Syndrome
Homo sapiens, Harmonizome dataset DisGeNET Gene-Disease Associations

Gray platelet syndrome (GPS) is a rare inherited bleeding disorder characterized by macrothrombocytopenia, myelofibrosis, splenomegaly and typical gray appearance of platelets on Wright stained peripheral blood smear. (Orphanet Rare Disease Ontology, Orphanet_721)

Link: https://www.disgenet.org/browser/0/1/0/C0272302
Set type: disease
Association: gene-disease associations curated from genetic association studies
Measurement: genetic association by data aggregation from genome-wide association and other genetic association studies

Genes (37):
ANKRD26, CD36, CD63, CRP, DOCK7, F2R, FN1, GATA1, GFI1B, GORASP1, GP6, GPBAR1, GPS1, GPS2, HOXD13, ITGAM, JTB, KAT6B, LCN2, LMX1B, MAPK8, MASTL, MMP9, MYH9, NBEAL1,
NBEAL2, NR1I2, NR5A1, PF4, RABGGTA, RELA, SELP, SLC52A2, SYT1, VAC14, VCAM1, WNK1
